MP_DECREASED_CIRCULATING_LDL_CHOLESTEROL_LEVEL
Mus musculus, MSigDB 2026.2.Mm, Mammalian Phenotype Ontology

reduced amount in the blood of the lipoprotein:cholesterol complex that transports cholesterol out of the arteries and around the body, for use by various tissues in normal bodily functions

Exact source: MP:0000183

Members (83):
- Fam234b (family with sequence similarity 234, member B)
- Malrd1 (MAM and LDL receptor class A domain containing 1)
- Prkab1 (protein kinase, AMP-activated, beta 1 non-catalytic subunit)
- Pon2 (paraoxonase 2)
- Fto (FTO alpha-ketoglutarate dependent dioxygenase)
- Tars3 (threonyl-tRNA synthetase 3)
- Trmt10a (tRNA methyltransferase 10A)
- Fmo5 (flavin containing monooxygenase 5)
- Kit (Kit proto-oncogene receptor tyrosine kinase)
- Apoe (apolipoprotein E)
- Apoa1 (apolipoprotein A-I)
- Eif4e3 (eukaryotic translation initiation factor 4E member 3)
- Setd1a (SET domain containing 1A)
- Mta1 (metastasis associated 1)
- Dbn1 (drebrin 1)
- Wdtc1 (WD and tetratricopeptide repeats 1)
- Tmem41b (transmembrane protein 41B)
- Ccdc92 (coiled-coil domain containing 92)
- Hsd11b1 (hydroxysteroid 11-beta dehydrogenase 1)
- Pex3 (peroxisomal biogenesis factor 3)
- Hells (helicase, lymphoid specific)
- P2ry13 (purinergic receptor P2Y, G-protein coupled 13)
- Lncenc1 (long non-coding RNA, embryonic stem cells expressed 1)
- Rnf130 (ring finger protein 130)
- Ilrun (inflammation and lipid regulator with UBA-like and NBR1-like domains)
- Ghr (growth hormone receptor)
- Akap9 (A kinase anchor protein 9)
- Sptbn1 (spectrin beta, non-erythrocytic 1)
- Ostm1 (osteopetrosis associated transmembrane protein 1)
- Ube3b (ubiquitin protein ligase E3B)
- Pla2g12b (phospholipase A2, group XIIB)
- Lpin1 (lipin 1)
- Slc16a2 (solute carrier family 16 (monocarboxylic acid transporters), member 2)
- Sec24a (SEC24 homolog A, COPII coat complex component)
- Adipor2 (adiponectin receptor 2)
- Nr0b2 (nuclear receptor subfamily 0, group B, member 2)
- Abca8b (ATP-binding cassette, sub-family A member 8b)
- Tbc1d10a (TBC1 domain family, member 10a)
- Pah (phenylalanine hydroxylase)
- Cyb561 (cytochrome b-561)
- Angptl3 (angiopoietin-like 3)
- Pcsk9 (proprotein convertase subtilisin/kexin type 9)
- Uts2 (urotensin 2)
- Fbf1 (Fas binding factor 1)
- Slc29a3 (solute carrier family 29 (nucleoside transporters), member 3)
- Sec16b (SEC16 homolog B, endoplasmic reticulum export factor)
- Dusp26 (dual specificity phosphatase 26)
- Mtor (mechanistic target of rapamycin kinase)
- Wrap53 (WD repeat containing, antisense to Trp53)
- Brd7 (bromodomain containing 7)
- Apoc3 (apolipoprotein C-III)
- Lpl (lipoprotein lipase)
- Esco1 (establishment of sister chromatid cohesion N-acetyltransferase 1)
- Sidt2 (SID1 transmembrane family, member 2)
- Stard4 (StAR related lipid transfer domain containing 4)
- C1qtnf2 (C1q and tumor necrosis factor related protein 2)
- Nr2c2 (nuclear receptor subfamily 2, group C, member 2)
- Tex261 (testis expressed gene 261)
- Ltbp1 (latent transforming growth factor beta binding protein 1)
- Abca1 (ATP-binding cassette, sub-family A member 1)
- St18 (suppression of tumorigenicity 18)
- Miga2 (mitoguardin 2)
- Apob (apolipoprotein B)
- Agtr2 (angiotensin II receptor, type 2)
- Wdr47 (WD repeat domain 47)
- Nsun2 (NOL1/NOP2/Sun domain family member 2)
- Slc25a21 (solute carrier family 25 (mitochondrial oxodicarboxylate carrier), member 21)
- Hif1an (hypoxia-inducible factor 1, alpha subunit inhibitor)
- Arhgap22 (Rho GTPase activating protein 22)
- Sar1b (secretion associated Ras related GTPase 1B)
- Snx5 (sorting nexin 5)
- Mogat2 (monoacylglycerol O-acyltransferase 2)
- Mttp (microsomal triglyceride transfer protein)
- Mta3 (metastasis associated 3)
- Optn (optineurin)
- Gt(ROSA)26Sor (gene trap ROSA 26, Philippe Soriano)
- Fhip2b (FHF complex subunit HOOK interacting protein 2B)
- Tm6sf2 (transmembrane 6 superfamily member 2)
- Actb (actin, beta)
- Aldh2 (aldehyde dehydrogenase 2, mitochondrial)
- Saa3 (serum amyloid A 3)
- Prkar2b (protein kinase, cAMP dependent regulatory, type II beta)
- Soat2 (sterol O-acyltransferase 2)
